utilization of iron source: normal
Candida albicans SC5314, Candida Genome Database phenotype annotations

The ability to utilize the specified compound as a source of iron.

Genes whose perturbation gives this phenotype (2):
- CCC2 (Cu(2+)-transporting P-type ATPase): null, heterozygous diploid, classical genetics, wild-type growth in presence of iron chelator; wild-type use of hemin or hemoglobin iron source PMID:12067343
- FTR2 (Ftr2p): null, homozygous diploid, classical genetics, wild-type high-affinity iron uptake and growth under iron-depletion conditions PMID:10807578
